# familial hypocalciuric hypercalcemia 3

Organism: Mus musculus
Source: Alliance of Genome Resources disease annotations
Evidence codes: IEA electronic annotation

A familial hypocalciuric hypercalcemia that has material basis in heterozygous mutation in the AP2S1 gene on chromosome 19q13.

Associated genes (1):
- Ap2s1 (adaptor-related protein complex 2, sigma 1 subunit): implicated via orthology, IEA based on AP2S1 (Hsa)

Identifier: DOID:0060702
Synonyms: AP2S1-RELATED CONDITION; familial benign hypercalcemia, Oklahoma type; familial benign hypercalcemia, Oklahoma variant; familial benign hypercalcemia, type III; familial hypocalciuric hypercalcemia type 3; familial hypocalciuric hypercalcemia type III
Parent terms: is a familial hypocalciuric hypercalcemia
